# GO0032862 activation of rho gtpase activity

Organism: Mus musculus
Source: miEAA, miRWalk GO mature

microRNAs (3):
mmu-miR-297a-5p, mmu-miR-324-3p, mmu-miR-9-5p
